Organism: Danio rerio
Source: Alliance of Genome Resources curated wild-type expression
Aspect: zebrafish anatomy

Genes expressed here (4):
- ins (preproinsulin): (Pharyngula:Prim-5, RNA in situ) PMID:18687323; (Hatching:Long-pec, RNA in situ) PMID:18687323
- pax6b (paired box 6b): (Pharyngula:Prim-15, RNA in situ) PMID:18485195
- rgs4 (regulator of G protein signaling 4): (Pharyngula:Prim-5, RNA in situ) PMID:21911471
- neurod1 (neuronal differentiation 1): (Pharyngula:Prim-15, RNA in situ) PMID:18485195

Further genes annotated to more specific terms (81):
- aanat2 (aralkylamine N-acetyltransferase 2)
- adora2aa (adenosine A2a receptor a)
- amh (anti-Mullerian hormone)
- ar (androgen receptor)
- arxa (aristaless related homeobox a)
- avp (arginine vasopressin)
- bmp15 (bone morphogenetic protein 15)
- cdx1b (caudal type homeobox 1 b)
- cdx4 (caudal type homeobox 4)
- cga (glycoprotein hormones, alpha polypeptide)
- cyp11a1.1 (cytochrome P450 family 11 subfamily A member 1, tandem duplicate 1)
- cyp11a1.2 (cytochrome P450 family 11 subfamily A member 1, tandem duplicate 2)
- cyp11c1 (cytochrome P450, family 11, subfamily C, polypeptide 1)
- cyp17a1 (cytochrome P450 family 17 subfamily A member 1)
- cyp19a1a (cytochrome P450 family 19 subfamily A member 1a)
- dbh (dopamine beta-hydroxylase (dopamine beta-monooxygenase))
- dio2 (iodothyronine deiodinase 2)
- drd2a (dopamine receptor D2a)
- drd2b (dopamine receptor D2b)
- drd2l (dopamine receptor D2 like)
- fev (FEV transcription factor, ETS family member)
- fshb (follicle stimulating hormone subunit beta)
- fshr (follicle stimulating hormone receptor)
- gata4 (GATA binding protein 4)
- gcga (glucagon a)
- gcgb (glucagon b)
- gck (glucokinase (hexokinase 4))
- gh1 (growth hormone 1)
- ghrl (ghrelin and obestatin prepropeptide)
- gper1 (G protein-coupled estrogen receptor 1)
- gsdf
- hnf1ba (HNF1 homeobox Ba)
- il1b (interleukin 1, beta)
- insl3 (insulin like 3)
- insl5b (insulin like 5b)
- irx3a (iroquois homeobox 3a)
- isl1a (ISL LIM homeobox 1a)
- kiss1ra (KISS1 receptor a)
- lamc2 (laminin subunit gamma 2)
- lhb (luteinizing hormone subunit beta)
- lhcgr (luteinizing hormone/choriogonadotropin receptor)
- map3k15 (mitogen-activated protein kinase kinase kinase 15)
- mboat4 (membrane bound O-acyltransferase domain containing 4)
- mc2r (melanocortin 2 receptor)
- met (MET proto-oncogene, receptor tyrosine kinase)
- mlnl (motilin-like)
- ndufa4l2a (NDUFA4 mitochondrial complex associated like 2a)
- nkx2.2a (NK2 homeobox 2a)
- nkx6-2 (NK6 homeobox 2)
- nmba (neuromedin Ba)
- noto (notochord homeobox)
- nr5a1a (nuclear receptor subfamily 5, group A, member 1a)
- otomp (otolith matrix protein)
- pax4 (paired box 4)
- pcna
- pcsk2 (proprotein convertase subtilisin/kexin type 2)
- pdx1 (pancreatic and duodenal homeobox 1)
- pgr (progesterone receptor)
- pnoca (prepronociceptin a)
- pomca (proopiomelanocortin a)
- pomcb (proopiomelanocortin b)
- ppdpfb
- prl (prolactin)
- ptmaa (prothymosin alpha a)
- pyyb (peptide YYb)
- rbm46 (RNA binding motif protein 46)
- rspo1 (R-spondin 1)
- scinlb (scinderin like b)
- septin15 (septin 15)
- slc39a9 (solute carrier family 39 member 9)
- slc7a7 (solute carrier family 7 member 7)
- spon1b (spondin 1b)
- sst1.1 (somatostatin 1, tandem duplicate 1)
- sst2 (somatostatin 2)
- star (steroidogenic acute regulatory protein)
- th (tyrosine hydroxylase)
- tph1a (tryptophan hydroxylase 1 (tryptophan 5-monooxygenase) a)
- tph2 (tryptophan hydroxylase 2 (tryptophan 5-monooxygenase))
- tshba (thyroid stimulating hormone subunit beta a)
- ucn3l (urocortin 3, like)
- vip (vasoactive intestinal peptide)

Structure: endocrine cell
A cell of an endocrine gland, ductless glands that secrete substances which are released directly into the circulation and which influence metabolism and other body functions.
Identifier: ZFA:0009096
Synonyms: endocrine cells
Parent terms: is a cell; part of endocrine system
Child terms with annotated genes: enteroendocrine cell (17); neuroendocrine cell (2); peptide hormone secreting cell (48); steroid hormone secreting cell (25); pinealocyte (5)
